Gene list: Ovarian Insufficiency
Species: Homo sapiens
Database: Harmonizome dataset DisGeNET Gene-Disease Associations
Link: https://www.disgenet.org/browser/0/1/0/C1401084
Set type: disease
Association: gene-disease associations curated from genetic association studies
Measurement: genetic association by data aggregation from genome-wide association and other genetic association studies

Genes (9):
SSB, AIRE, CTNNB1, BMP15, GDF9, FMR1, CLPP, FOXL2, NR5A1
